myosin v complex
Homo sapiens, Harmonizome dataset COMPARTMENTS Text-mining Protein Localization Evidence Scores

A myosin complex containing a dimer of class V myosin heavy chains and associated light chains; involved in intracellular transport. Myosin V is a dimeric molecule consisting of conserved motor domains followed by 6 IQ motifs which bind specific light chains and calmodulin. The tail domain is important for cellular localization and cargo binding and can be divided into an alpha-helical coiled coil region and a C-terminal globular region. (Gene Ontology, GO_0031475)

Set type: cellular component
Association: protein-cellular component associations from automated text-mining of biomedical literature
Measurement: association by text-mining

Genes (7):
MYO5A, MYO5C, FMN1, MYL2, VAPA, MYO6, TSPO
